Organism: Homo sapiens
Source: miEAA, GO Annotations indirect mature

microRNAs (280):
hsa-let-7f-2-3p, hsa-miR-101-3p, hsa-miR-103a-3p, hsa-miR-1185-1-3p, hsa-miR-1185-2-3p, hsa-miR-1229-3p, hsa-miR-1233-5p, hsa-miR-124-3p, hsa-miR-1249-5p, hsa-miR-125a-5p, hsa-miR-1273h-3p, hsa-miR-1273h-5p, hsa-miR-1277-5p, hsa-miR-128-3p, hsa-miR-129-5p, hsa-miR-1299, hsa-miR-1304-3p, hsa-miR-132-3p, hsa-miR-1321, hsa-miR-134-3p, hsa-miR-138-5p, hsa-miR-142-3p, hsa-miR-144-3p, hsa-miR-149-3p, hsa-miR-150-5p,
hsa-miR-15a-5p, hsa-miR-15b-5p, hsa-miR-16-5p, hsa-miR-185-5p, hsa-miR-190a-3p, hsa-miR-193b-5p, hsa-miR-194-3p, hsa-miR-195-5p, hsa-miR-197-3p, hsa-miR-1976, hsa-miR-203a-3p, hsa-miR-2110, hsa-miR-2116-3p, hsa-miR-2117, hsa-miR-216a-3p, hsa-miR-216b-5p, hsa-miR-218-5p, hsa-miR-223-5p, hsa-miR-2392, hsa-miR-2681-5p, hsa-miR-27a-3p, hsa-miR-27b-3p, hsa-miR-297, hsa-miR-302a-3p, hsa-miR-302b-3p,
hsa-miR-302c-3p, hsa-miR-302d-3p, hsa-miR-302e, hsa-miR-30b-3p, hsa-miR-3147, hsa-miR-3149, hsa-miR-3150a-3p, hsa-miR-3150b-3p, hsa-miR-3151-5p, hsa-miR-3158-5p, hsa-miR-3166, hsa-miR-3170, hsa-miR-3180-5p, hsa-miR-3187-3p, hsa-miR-329-3p, hsa-miR-335-5p, hsa-miR-342-5p, hsa-miR-362-3p, hsa-miR-3663-5p, hsa-miR-3671, hsa-miR-3681-3p, hsa-miR-3689a-3p, hsa-miR-3689b-3p, hsa-miR-3689c, hsa-miR-3692-3p,
hsa-miR-3714, hsa-miR-372-3p, hsa-miR-373-3p, hsa-miR-376a-3p, hsa-miR-376b-3p, hsa-miR-376c-3p, hsa-miR-3912-5p, hsa-miR-3925-3p, hsa-miR-3940-3p, hsa-miR-3941, hsa-miR-3942-5p, hsa-miR-409-3p, hsa-miR-411-5p, hsa-miR-423-3p, hsa-miR-424-5p, hsa-miR-4258, hsa-miR-4271, hsa-miR-4273, hsa-miR-4306, hsa-miR-4318, hsa-miR-4325, hsa-miR-433-3p, hsa-miR-4418, hsa-miR-4425, hsa-miR-4435,
hsa-miR-4438, hsa-miR-4447, hsa-miR-4455, hsa-miR-4472, hsa-miR-450a-2-3p, hsa-miR-4510, hsa-miR-4524a-3p, hsa-miR-4524a-5p, hsa-miR-4524b-3p, hsa-miR-4524b-5p, hsa-miR-4527, hsa-miR-4643, hsa-miR-4644, hsa-miR-4645-3p, hsa-miR-4651, hsa-miR-4664-5p, hsa-miR-4667-3p, hsa-miR-4684-3p, hsa-miR-4693-5p, hsa-miR-4701-5p, hsa-miR-4703-5p, hsa-miR-4704-5p, hsa-miR-4709-5p, hsa-miR-4713-5p, hsa-miR-4716-5p,
hsa-miR-4722-3p, hsa-miR-4724-3p, hsa-miR-4725-3p, hsa-miR-4728-5p, hsa-miR-4731-5p, hsa-miR-4732-3p, hsa-miR-4734, hsa-miR-4739, hsa-miR-4747-5p, hsa-miR-4749-3p, hsa-miR-4751, hsa-miR-4755-3p, hsa-miR-4756-5p, hsa-miR-4769-3p, hsa-miR-4771, hsa-miR-4781-3p, hsa-miR-4784, hsa-miR-4789-5p, hsa-miR-486-3p, hsa-miR-488-5p, hsa-miR-491-5p, hsa-miR-494-3p, hsa-miR-497-5p, hsa-miR-5011-5p, hsa-miR-503-5p,
hsa-miR-5089-5p, hsa-miR-509-3-5p, hsa-miR-509-5p, hsa-miR-510-3p, hsa-miR-510-5p, hsa-miR-511-3p, hsa-miR-512-5p, hsa-miR-513a-5p, hsa-miR-513b-5p, hsa-miR-515-5p, hsa-miR-5189-3p, hsa-miR-5193, hsa-miR-5196-5p, hsa-miR-519a-3p, hsa-miR-519b-3p, hsa-miR-519c-3p, hsa-miR-519e-5p, hsa-miR-520a-3p, hsa-miR-520a-5p, hsa-miR-520b-3p, hsa-miR-520c-3p, hsa-miR-520d-3p, hsa-miR-520e-3p, hsa-miR-525-5p, hsa-miR-532-3p,
hsa-miR-541-5p, hsa-miR-548ac, hsa-miR-548bb-3p, hsa-miR-548d-3p, hsa-miR-548h-3p, hsa-miR-548s, hsa-miR-548z, hsa-miR-5589-5p, hsa-miR-562, hsa-miR-567, hsa-miR-568, hsa-miR-5680, hsa-miR-5697, hsa-miR-574-3p, hsa-miR-574-5p, hsa-miR-582-5p, hsa-miR-588, hsa-miR-589-3p, hsa-miR-596, hsa-miR-603, hsa-miR-605-3p, hsa-miR-607, hsa-miR-6078, hsa-miR-608, hsa-miR-6127,
hsa-miR-6128, hsa-miR-6129, hsa-miR-6130, hsa-miR-6131, hsa-miR-6133, hsa-miR-615-3p, hsa-miR-619-5p, hsa-miR-646, hsa-miR-6503-5p, hsa-miR-6504-3p, hsa-miR-6506-5p, hsa-miR-656-3p, hsa-miR-660-3p, hsa-miR-6721-5p, hsa-miR-6727-3p, hsa-miR-6737-5p, hsa-miR-6742-5p, hsa-miR-6747-3p, hsa-miR-6747-5p, hsa-miR-6749-3p, hsa-miR-6753-3p, hsa-miR-6756-5p, hsa-miR-6758-5p, hsa-miR-6763-5p, hsa-miR-6766-5p,
hsa-miR-6778-5p, hsa-miR-6779-5p, hsa-miR-6780a-5p, hsa-miR-6780b-5p, hsa-miR-6782-3p, hsa-miR-6783-5p, hsa-miR-6785-5p, hsa-miR-6793-3p, hsa-miR-6796-5p, hsa-miR-6797-5p, hsa-miR-6799-5p, hsa-miR-6804-5p, hsa-miR-6807-5p, hsa-miR-6808-5p, hsa-miR-6810-5p, hsa-miR-6812-5p, hsa-miR-6817-5p, hsa-miR-6818-3p, hsa-miR-6819-5p, hsa-miR-6823-5p, hsa-miR-6826-5p, hsa-miR-6832-5p, hsa-miR-6838-5p, hsa-miR-6854-5p, hsa-miR-6855-5p,
hsa-miR-6856-5p, hsa-miR-6857-5p, hsa-miR-6867-5p, hsa-miR-6881-3p, hsa-miR-6883-5p, hsa-miR-6887-3p, hsa-miR-6890-3p, hsa-miR-6890-5p, hsa-miR-6893-5p, hsa-miR-7106-5p, hsa-miR-7107-3p, hsa-miR-711, hsa-miR-7151-3p, hsa-miR-7154-3p, hsa-miR-7156-5p, hsa-miR-765, hsa-miR-766-3p, hsa-miR-7702, hsa-miR-7703, hsa-miR-7705, hsa-miR-8066, hsa-miR-8068, hsa-miR-8485, hsa-miR-874-5p, hsa-miR-875-3p,
hsa-miR-877-3p, hsa-miR-877-5p, hsa-miR-892a, hsa-miR-935, hsa-miR-940

microRNA set: retinoic acid binding (GO:0001972)
